PMC4419418-13104 2015 1136 MOESM3 ESM.xls-Direct Reg Up In dwarf-entites-Alias
Homo sapiens, Enrichr library Rummagene signatures

Study: PMC4419418
Set type: gene sets mined from supplementary tables of open-access papers
Resource: https://rummagene.com/

Labelled up (302):
AATF, ABCC4, ABLIM1, ABLIM3, ACVRL1, ADAM19, ADAMTS2, ADAP1, ADAP2, ADIPOQ, AHCY, AKAP12, AMIGO2, ARFGAP1, ARL6, ARMCX1, ARRB1, ASIP, ATF2, ATF7, ATP11C, B3GALT2, B4GALT6, BAG5, BBS2,
BCO1, BET1, BIRC6, BMPR2, BPTF, BRCA1, BRWD1, BTF3, BUB1B, C7, CA13, CACNA1A, CCL5, CCNE2, CD1D, CD200, CD247, CD2BP2, CDH17, CDH26, CDKN2D, CELF1, CHD4, CHRNE, CLIP3,
CMKLR1, CNKSR2, CNP, CNTN6, CORO1C, CR2, CRYGS, CTNNB1, CTSW, CXCL1, CXCL2, CXCL3, CXCR3, CYTH2, DDX21, DEFB1, DERL2, DESI2, DHX35, DLEC1, DNAJC4, DOK1, DTYMK, DYNLT1, EBF1,
EBF2, EBF3, EEFSEC, EGFR, ELAVL2, ELF1, EPB41L5, EPHA1, EPHB4, ERCC1, ERCC2, ETHE1, F10, FABP6, FAIM, FBN1, FEN1, FHOD1, FKBP10, FKBP1A, FKBP1C, FN3KRP, FOXN3, FOXQ1, FUT1,
FUT4, GATB, GDF6, GMFB, GPR173, GPR174, GPRC5B, GRK5, GUCY2F, GYS1, H3C13, H3C14, H3C15, H3C2, HAGH, HEMK1, HEXA, HHAT, HOMER1, ICAM2, IFI35, IGF1R, IGFBP4, IGSF8, IHH,
IL10, IL21, INPP5D, ITIH2, JMJD6, JOSD2, KCNQ1, KIF17, KIF5C, KMT2C, KRT6A, KRT6B, KRT6C, L3MBTL3, LACTB, LARGE2, LATS1, LCP2, LEF1, LGMN, LOXL4, LRG1, LRRC4C, LSM1, MADCAM1,
MAP1B, MAP2K3, MAP2K4, MCOLN1, MDGA2, MED26, MELK, MICA, MICB, MLLT3, MOGS, MOK, MPDZ, MRAP, MRPL39, MYB, MYH11, MYOG, NAA80, NAGK, NECTIN1, NET1, NFX1, NOP14, NOVA1,
NRDC, NUMBL, NUP205, OPRL1, OS9, OSR1, P4HTM, PAK1, PAK2, PCK2, PDE2A, PDZD11, PHACTR3, PHB1, PHEX, PHYHIP, PKIB, PLEKHA2, PNMT, POC1B, PODXL, POR, PPARGC1A, PPFIBP2, PPIL2,
PPP2R3B, PPP3CB, PRDM1, PRKAG2, PRKCG, PRL, PRNP, PRPF18, PRPSAP1, PRSS22, PSMD5, PTAFR, PTK6, PTPN1, PTPRJ, R3HDM2, RAD17, RANGAP1, RAX, RCC1, RHBDL2, RLBP1, RNASE4, RPS12, RPS6KA6,
RUVBL1, SEC13, SEMA3D, SFTPD, SIK1, SLC23A1, SLC29A1, SLC34A1, SLC44A1, SLC45A1, SLC6A20, SLCO2A1, SNAI1, SNRPA, SOST, SP110, SPEN, SPPL2B, SRSF4, ST3GAL3, STAC, STAG1, STAP1, STX16, SUN1,
SYNE2, TAF5, TAOK1, TBC1D10A, TCF3, TEAD3, TGFBR2, TIAL1, TM9SF3, TMOD3, TRA2B, TRAF7, TRDN, TREH, TRIM17, TRIM3, TRIP11, TROAP, TRPC6, TRPM7, TSHR, TTLL5, TUBG1, TUBGCP5, TXNDC17,
UBAP1, UBE2N, UBE2NL, UBTF, UNC5A, UPF3B, USF1, USH1G, USP12, VAMP3, VTA1, WDR41, XKR8, YPEL2, ZBTB2, ZBTB33, ZC3H7A, ZCCHC7, ZDHHC16, ZDHHC7, ZMYM2, ZNF205, ZNF263, ZNF281, ZNF335,
ZNF593, ZSCAN2
